Organism: Mus musculus
Source: miEAA, GO Annotations indirect mature

microRNAs (26):
mmu-miR-20a-5p, mmu-miR-33-5p, mmu-let-7i-5p, mmu-miR-106b-5p, mmu-miR-146a-5p, mmu-miR-495-3p, mmu-miR-17-5p, mmu-miR-24-3p, mmu-miR-181b-5p, mmu-miR-98-5p, mmu-miR-223-3p, mmu-miR-26a-5p, mmu-miR-20b-5p, mmu-miR-327, mmu-miR-5101, mmu-miR-27b-3p, mmu-miR-26b-5p, mmu-miR-1192, mmu-miR-142a-3p, mmu-miR-106a-5p, mmu-miR-93-5p, mmu-let-7a-5p, mmu-miR-124-3p, mmu-miR-449a-5p, mmu-miR-410-5p,
mmu-miR-196a-5p

microRNA set: positive regulation of cell proliferation in bone marrow (GO:0071864)
